Disease: Saethre-Chotzen syndrome
Species: Xenopus laevis
Database: Alliance of Genome Resources disease annotations
Description: An acrocephalosyndactylia that has material basis in a genetic mutation in the TWIST1 gene which results in premature fusion located in skull.
Identifier: DOID:14768
Synonyms: acrocephalosyndactylies, type 3; acrocephalosyndactylies, type III; acrocephalosyndactyly III; acrocephalosyndactyly type III; ACS3; ACS III
Parent terms: is a autosomal dominant disease; is a acrocephalosyndactylia
Evidence codes: IEA electronic annotation

Associated genes (4):
- fgfr2.L (fibroblast growth factor receptor 2 L homeolog): implicated via orthology, IEA based on FGFR2 (Hsa)
- fgfr2.S (fibroblast growth factor receptor 2 S homeolog): implicated via orthology, IEA based on FGFR2 (Hsa)
- twist1.L (twist family bHLH transcription factor 1 L homeolog): implicated via orthology, IEA based on TWIST1 (Hsa)
- twist1.S (twist family bHLH transcription factor 1 S homeolog): implicated via orthology, IEA based on TWIST1 (Hsa)
